Organism: Homo sapiens
Source: Harmonizome dataset NURSA Protein Complexes
Set type: protein complex
Association: protein-protein complex associations by identification of protein in complex recovered using IP-MS
Measurement: protein complex by immuno-precipitation followed by mass spectrometry

Genes (210):
ACTG1 ACTN4 AIP ANLN ARF4 ARF5 ARHGEF1 ARHGEF2 ARID2 ATXN10 CCT3 CCT6A CCT8 CDC42EP4 CEP170 CHCHD2P9 CHD4 CHD8 CKAP5 CLASP1 CLTC CNOT1 CNOT12 CNOT2 CNOT3
CNOT7 CNOT9 COPZ1 DCD DDIT4 DDX17 DDX3X DDX5 DDX52 DIDO1 DLAT DLD DLST DNAJA1 DNTTIP1 DSP EBNA1BP2 EEF1A1 EEF1D EEF1G EFTUD2 EHBP1L1 EIF3M EIF4A1 EIF4A2
EIF4A3 EIF4G1 ELAVL1 EXOC4 EXOSC6 FASN FIP1L1 FLG FLNA GATAD2A GATAD2B GCN1 GSE1 GTF3C1 GTF3C5 H1-2 H1-5 H2BC21 HDAC1 HDAC2 HMG20A HMG20B HNRNPA1 HNRNPAB HNRNPF
HNRNPK HNRNPM HNRNPU HRNR HSP90AA1 HSPA1B HSPA1L HSPA5 HSPA6 HSPA8 HSPA9 HSPB1 HSPD1 ILF2 INTS1 INTS4 IQGAP1 KARS1 KCTD1 KCTD15 KDM1A KHDRBS1 KIF20A KIF22 KIF23
KIFC1 KPNA1 KPNA2 L3MBTL3 LDLRAP1 LMNA LMNB1 LUC7L MAP2K2 MAP2K7 MATR3 MED4 MEN1 MKI67 NDRG1 NELFA NTPCR NUMA1 NUP205 NUP214 OGDH PCBP1 PCBP2 PCBP3 PCMTD1
PDHA1 PDHA2 PDHB PDHX PHF21A PIAS2 PLK1 PLOD3 PNO1 POLDIP3 PPP1CB PPP1R16A PPP2CB PPP2R3B PRB3 PRR4 PUF60 RACGAP1 RANGAP1 RAVER1 RBBP5 RBM14 RBMXL1 RCOR1 RCOR3
RFC3 RFC4 RFC5 RIC8A RIF1 RPL11 RPL18 RPL19 RPL29 RPL5 RPL7 RPLP0 RPS3 RPS5 RRM2 RUVBL2 SAMD1 SAR1B SEC16A SEC24C SEPTIN2 SEPTIN6 SEPTIN7 SEPTIN9 SFPQ
SMARCA4 SMARCB1 SNRNP200 SNRPD3 SNX2 SPTAN1 SPTBN1 SRCIN1 SRSF3 STATH SUPT6H SYMPK TAF9 TANC1 TARDBP TBCD TFG TLN1 TOP2A TPR TRAFD1 TRIM29 TUBA1C TUBB TUBB2B
TUBB3 TUBB4B TUBB6 U2AF2 UBA52 UBAP2L VIM WNK1 YBX1 ZFP91

Gene set: BL4545 (HMG20B)
